positive regulation of immature T cell proliferation
Mus musculus, Gene Ontology annotations

Any process that activates or increases the frequency, rate or extent of immature T cell proliferation.

Identifier: GO:0033091
Parent terms: is a regulation of immature T cell proliferation; is a positive regulation of T cell proliferation
Regulates: positively regulates immature T cell proliferation
Child terms with annotated genes: positive regulation of immature T cell proliferation in thymus (5)
Aspect: biological process
Evidence codes: IMP mutant phenotype

Genes annotated directly (1):
- Ripk2 (receptor (TNFRSF)-interacting serine-threonine kinase 2): acts upstream of or within, IMP (positively regulates immature T cell proliferation) PMID:11894098

Further genes annotated to more specific terms (5):
Il1b, Foxp3, Il1a, Bmi1, Shh
